Set: PLEK human tf ARCHS4 coexpression
Species: Homo sapiens
Database: Enrichr library ARCHS4 TFs Coexp
Set type: genes whose expression correlates most with the named gene across public RNA-seq samples
Resource: http://amp.pharm.mssm.edu/archs4

Genes (299):
ADA2, ADAM8, ADCY7, ADGRE1, ADGRE2, ADGRE5, ADORA2A, ADPRH, AIF1, ALOX5, AOAH, AP5B1, APBB1IP, AQP9, ARAP1, ARHGAP25, ARHGAP30, ARHGAP4, ARHGDIB, ARRB2, BCL2A1, BCL3, BTK, C11orf21, C19orf38,
C3AR1, C5AR1, CASP1, CASP4, CCDC88B, CCR1, CCR5, CCRL2, CD274, CD300C, CD300E, CD300LB, CD4, CD40, CD48, CD53, CD68, CD80, CD83, CD84, CD86, CEBPB, CFP, CH507-9B2.1, CHST11,
CLEC12A, CLEC12B, CLEC4D, CLEC4E, CLEC7A, CMTM6, CPVL, CREG1, CSF2RB, CSGALNACT2, CSK, CSRNP1, CTSS, CTSZ, CXCL16, CXCL8, CYBA, CYBB, CYTH1, CYTH4, CYTIP, DCSTAMP, DOCK2, DOCK8, DOK3,
DUSP2, EFHD2, EHD1, ELF1, EMILIN2, ETS2, EVI2A, EVI2B, FCAR, FCER1G, FCGR2B, FCGR2C, FERMT3, FGR, FLI1, FMNL1, FNBP1, FOSL2, GBP2, GM2A, GMIP, GNA13, GNAI2, GPR132, GPR84,
GPSM3, GRB2, GRK2, GRN, HCAR2, HCAR3, HCK, HCLS1, HK3, HLA-A, HLA-B, HLA-DMA, HLA-DMB, HLA-DPA1, HLA-DQB1, HLA-DRB1, HLA-DRB3, HLA-E, HLX, ICAM1, IFI30, IGSF6, IL10RA, IL17RA, IL1B,
IL6R, INPP5D, IRAK2, IRAK3, IRF1, IRF5, IRF7, IRF8, ITGAM, ITGAX, ITGB2, KCNAB2, KDM6B, KLF13, LAPTM5, LCP1, LCP2, LGALS9, LILRA1, LILRA6, LILRB1, LILRB2, LILRB3, LILRB4, LIPN,
LITAF, LPXN, LRRC25, LSP1, LST1, LY75, LYN, LYZ, MAN2B1, MAP3K8, MCL1, MFSD1, MGAT1, MOB3A, MPEG1, MS4A4A, MS4A7, MSC, MX2, MYD88, MYO1F, MYO1G, MYO9B, NAMPTP1, NCF1,
NCF1C, NCF2, NCF4, NCKAP1L, NFKB1, NFKB2, NFKBID, NFKBIE, NFKBIZ, NINJ1, NLRC4, NLRP3, NOD2, NPL, NRROS, OSCAR, OSM, P2RX1, P2RY13, PARVG, PELI1, PIK3AP1, PIK3CD, PIK3R5, PILRA,
PIM3, PLA2G7, PLAUR, PLBD1, PLCB2, PLEKHO1, PLEKHO2, PPM1M, PPP1R18, PRKCD, PRMT2IP, PSAP, PSTPIP1, PSTPIP2, PTAFR, PTGS2, PTK2B, PTPN6, PTPRE, PTPRJ, RAB37, RAC2, RAPGEF1, RASSF2, RASSF5,
RELB, RELT, RFTN1, RGCC, RHOG, RILPL2, RIN3, RNF19B, RPS6KA1, RUNX3, SAMHD1, SAMSN1, SASH3, SEMA4A, SH2B3, SH3BP1, SH3BP2, SIGLEC14, SIGLEC5, SIGLEC9, SIRPA, SLC15A3, SLC31A2, SLC43A2, SMAP2,
SNX20, SPI1, SQOR, SRGN, STAT5A, STAT6, STK10, STK40, STXBP2, SYK, TAGAP, TAP1, TBXAS1, TCIRG1, TFEB, TFEC, TGFB1, THEMIS2, TICAM1, TLR1, TLR2, TLR4, TLR7, TLR8, TM4SF19,
TNF, TNFAIP2, TNFAIP8, TNFRSF14, TNFRSF1B, TNFSF13, TNIP1, TPP1, TRAF1, TREM1, TRIM25, TRPV2, TSPAN33, TYMP, TYROBP, UBA7, UNC13D, VASP, VAV1, WAS, WDFY4, WIPF1, ZC3H12A, ZNF267
